Organism: Homo sapiens
Source: miEAA, MNDR precursor

microRNAs (14):
hsa-mir-375, hsa-mir-555, hsa-mir-26b, hsa-mir-373, hsa-mir-212, hsa-mir-433, hsa-mir-1225, hsa-mir-224, hsa-mir-301b, hsa-mir-106a, hsa-mir-21, hsa-mir-455, hsa-mir-337, hsa-mir-1250

microRNA set: Lewy body disease
